Organism: Xenopus laevis
Source: Gene Ontology annotations
Aspect: biological process
Evidence codes: IEA electronic annotation

Genes annotated directly (1):
- ldah.L (lipid droplet associated hydrolase L homeolog): acts upstream of or within, IEA

GO term: intracellular triglyceride homeostasis
A homeostatic process involved in the maintenance of a steady state level of triglyceride within a cell.
Identifier: GO:0035356
Synonyms: cellular triglyceride homeostasis
Parent terms: is a intracellular chemical homeostasis; is a triglyceride homeostasis
